negative regulation of fibroblast migration (GO:0010764)
Mus musculus, miEAA, GO Annotations indirect mature

microRNAs (16):
- mmu-miR-412-3p
- mmu-miR-15a-5p
- mmu-miR-1983
- mmu-miR-190a-5p
- mmu-miR-296-3p
- mmu-miR-1958
- mmu-miR-149-5p
- mmu-miR-703
- mmu-miR-16-5p
- mmu-miR-2183
- mmu-miR-124-3p
- mmu-let-7b-5p
- mmu-miR-224-5p
- mmu-miR-5116
- mmu-miR-463-3p
- mmu-miR-345-3p
